# microspike assembly

Organism: Homo sapiens
Source: Gene Ontology annotations
Aspect: biological process
Evidence codes: IDA direct assay; IMP mutant phenotype; NAS non-traceable author statement

Formation of a microspike, a dynamic, actin-rich projection extending from the surface of a migrating animal cell.

Genes annotated directly (3):
- ACTN2 (actinin alpha 2): involved in, IDA PMID:12356918
- FSCN1 (fascin actin-bundling protein 1): involved in, IMP PMID:20137952; IDA PMID:9571235
- MTSS1 (MTSS I-BAR domain containing 1): involved in, NAS PMID:12570871

Identifier: GO:0030035
Synonyms: microspike biosynthesis; microspike formation
Parent terms: is a plasma membrane bounded cell projection assembly
